microRNA set: GO0007059 chromosome segregation
Species: Mus musculus
Database: miEAA, miRWalk GO mature

microRNAs (10):
mmu-miR-15a-5p, mmu-miR-181a-5p, mmu-miR-297a-5p, mmu-miR-149-5p, mmu-miR-324-3p, mmu-miR-425-5p, mmu-miR-124-3p, mmu-miR-24-3p, mmu-miR-301b-3p, mmu-miR-26a-5p
